Organism: Homo sapiens
Source: Enrichr library PFOCR Pathways 2023
Set type: genes read from a pathway figure of a published paper
Resource: https://pfocr.wikipathways.org/

Genes (10):
- ADORA2B (adenosine A2b receptor)
- CLOCK (clock circadian regulator)
- CUL1 (cullin 1)
- EGFR (epidermal growth factor receptor)
- IL6R (interleukin 6 receptor)
- NEDD8 (NEDD8 ubiquitin like modifier)
- PER2 (period circadian regulator 2)
- RBX1 (ring-box 1)
- RBX1-PS
- SKP1 (S-phase kinase associated protein 1)

Set: PMC3761885 F2
Study: PMC3761885
